Organism: Mus musculus
Source: MSigDB 2026.2.Mm, Mammalian Phenotype Ontology

Members (7):
- Bcl2 (B cell leukemia/lymphoma 2)
- Bcl2l11 (BCL2 like 11)
- C1qa (complement component 1, q subcomponent, alpha polypeptide)
- Ccni (cyclin I)
- Fas (Fas cell surface death receptor)
- Itga1 (integrin alpha 1)
- Lrrk2 (leucine-rich repeat kinase 2)

Gene set: MP_INCREASED_RENAL_GLOMERULUS_APOPTOSIS
increase in the number of cells of the kidney glomerulus undergoing programmed cell death
Exact source: MP:0011369
